# chronic myeloid leukemia

Organism: Drosophila melanogaster
Source: Alliance of Genome Resources disease annotations
Evidence codes: IEA electronic annotation

A myeloid leukemia that is characterized by over production of white blood cells.

Associated genes (79):
- CG7560 (uncharacterized protein): implicated via orthology, IEA based on MTHFR (Hsa)
- Cyp9h1 (Cytochrome P450 9h1): implicated via orthology, IEA based on CYP3A5 (Hsa)
- Cyp6a13 (Cytochrome P450 6a13): implicated via orthology, IEA based on CYP3A5 (Hsa)
- btl (breathless): marker via orthology, IEA based on FGFR3 (Hsa)
- Spn43Aa (Serpin 43Aa): marker via orthology, IEA based on AGT (Hsa)
- Spn38F (Serpin 38F): marker via orthology, IEA based on AGT (Hsa)
- Lnk (Lnk): implicated via orthology, IEA based on Sh2b3 (Mmu)
- Cyp6a19 (Cytochrome P450 6a19): implicated via orthology, IEA based on CYP3A5 (Hsa)
- Spn28F (Serpin 28F): marker via orthology, IEA based on AGT (Hsa)
- Spn88Eb (Serpin 88Eb): marker via orthology, IEA based on AGT (Hsa)
- Spn27A (Serpin 27A): marker via orthology, IEA based on AGT (Hsa)
- XRCC1 (XRCC1): implicated via orthology, IEA based on XRCC1 (Hsa)
- RhoGAP1A (Rho GTPase activating protein at 1A): implicated via orthology, IEA based on BCR (Hsa)
- dos (daughter of sevenless): marker via orthology, IEA based on GAB2 (Hsa)
- htl (heartless): marker via orthology, IEA based on FGFR3 (Hsa)
- Cyp6v1 (Cytochrome P450 6v1): implicated via orthology, IEA based on CYP3A5 (Hsa)
- achi (achintya): implicated via orthology, IEA based on CUP9 (Sce)
- Spn42Dd (Serpin 42Dd): marker via orthology, IEA based on AGT (Hsa)
- Ance (Angiotensin converting enzyme): marker via orthology, IEA based on ACE (Hsa)
- Cyp9f3 (Cytochrome P450 9f3): implicated via orthology, IEA based on CYP3A5 (Hsa)
- Cyp9f2 (Cytochrome P450 9f2): implicated via orthology, IEA based on CYP3A5 (Hsa)
- Ance-2 (Ance-2): marker via orthology, IEA based on ACE (Hsa)
- MRP (Multidrug-Resistance like Protein 1): implicated via orthology, IEA based on ABCC2 (Hsa)
- Cyp6a23 (Cytochrome P450 6a23): implicated via orthology, IEA based on CYP3A5 (Hsa)
- Spn28Db (Serpin 28Db): marker via orthology, IEA based on AGT (Hsa)
- Cyp6a17 (Cytochrome P450 6a17): implicated via orthology, IEA based on CYP3A5 (Hsa)
- Xpd (Xeroderma pigmentosum D): implicated via orthology, IEA based on ERCC2 (Hsa)
- Cyp6a14 (Cytochrome P450 6a14): implicated via orthology, IEA based on CYP3A5 (Hsa)
- Cyp6a9 (Cytochrome P450 6a9): implicated via orthology, IEA based on CYP3A5 (Hsa)
- Cyp6a20 (Cytochrome P450 6a20): implicated via orthology, IEA based on CYP3A5 (Hsa)
- Spn47C (Serpin 47C): marker via orthology, IEA based on AGT (Hsa)
- dap (dacapo): marker via orthology, IEA based on CDKN1B (Hsa)
- Crk (Crk oncogene): implicated via orthology, IEA based on CRKL (Hsa)
- CG3556 (uncharacterized protein): marker via orthology, IEA based on TCN2 (Hsa)
- hth (homothorax): implicated via orthology, IEA based on CUP9 (Sce)
- Gpxl (Glutathione peroxidase-like): implicated via orthology, IEA based on GPX1 (Hsa)
- Spn28B (Serpin 28B): marker via orthology, IEA based on AGT (Hsa)
- nec (necrotic): marker via orthology, IEA based on AGT (Hsa)
- Spn53F (Serpin 53F): marker via orthology, IEA based on AGT (Hsa)
- E2f1 (E2F transcription factor 1): marker via orthology, IEA based on E2F1 (Hsa)
- Cyp9b1 (Cytochrome P450 9b1): implicated via orthology, IEA based on CYP3A5 (Hsa)
- Ance-3 (Ance-3): marker via orthology, IEA based on ACE (Hsa)
- Cyp6d4 (Cytochrome P450 6d4): implicated via orthology, IEA based on CYP3A5 (Hsa)
- Cyp6g2 (Cytochrome P450 6g2): implicated via orthology, IEA based on CYP3A5 (Hsa)
- Cyp9c1 (Cytochrome P450 9c1): implicated via orthology, IEA based on CYP3A5 (Hsa)
- Acer (Angiotensin-converting enzyme-related): marker via orthology, IEA based on ACE (Hsa)
- Snmp2 (Sensory neuron membrane protein 2): marker via orthology, IEA based on CD36 (Hsa)
- Spn28Da (Serpin 28Da): marker via orthology, IEA based on AGT (Hsa)
- Nct (Nicastrin): implicated via orthology, IEA based on Ncstn (Mmu)
- spo (spook): implicated via orthology, IEA based on CYP1A1 (Hsa)
- Mdr49 (Multi drug resistance 49): implicated via orthology, IEA based on ABCB1 (Hsa)
- Snmp1 (Sensory neuron membrane protein 1): marker via orthology, IEA based on CD36 (Hsa)
- Cyp6g1 (Cytochrome P450 6g1): implicated via orthology, IEA based on CYP3A5 (Hsa)
- Akt (Akt kinase): implicated via orthology, IEA based on AKT1 (Hsa)
- spok (spookier): implicated via orthology, IEA based on CYP1A1 (Hsa)
- sens-2 (senseless-2): marker via orthology, IEA based on GFI1 (Hsa); IEA based on GFI1 (Hsa), GFI1B (Hsa)
- Spn88Ea (Serpin 88Ea): marker via orthology, IEA based on AGT (Hsa)
- Spn31A (Serpin 31A): marker via orthology, IEA based on AGT (Hsa)
- Cyp6a16 (Cytochrome P450 6a16): implicated via orthology, IEA based on CYP3A5 (Hsa)
- Stat92E (Signal-transducer and activator of transcription protein at 92E): marker via orthology, IEA based on STAT5A (Hsa)
- Mdr50 (Multi drug resistance 50): implicated via orthology, IEA based on ABCB1 (Hsa)
- Cyp6d2 (Cytochrome P450 6d2): implicated via orthology, IEA based on CYP3A5 (Hsa)
- Mdr65 (Multi drug resistance 65): implicated via orthology, IEA based on ABCB1 (Hsa)
- Ance-4 (Ance-4): marker via orthology, IEA based on ACE (Hsa)
- Ercc1 (Ercc1): implicated via orthology, IEA based on ERCC1 (Hsa)
- Ho (Heme oxygenase): marker via orthology, IEA based on HMOX1 (Hsa)
- Cyp9b2 (Cytochrome P450 9b2): implicated via orthology, IEA based on CYP3A5 (Hsa)
- CG10226 (uncharacterized protein): implicated via orthology, IEA based on ABCB1 (Hsa)
- Cyp6w1 (Cytochrome P450 6w1): implicated via orthology, IEA based on CYP3A5 (Hsa)
- Med (Medea): marker via orthology, IEA based on SMAD4 (Hsa)
- SF2 (Splicing factor 2): marker via orthology, IEA based on SRSF1 (Hsa)
- dpn (deadpan): implicated via orthology, IEA based on Hes1 (Rno)
- vis (vismay): implicated via orthology, IEA based on CUP9 (Sce)
- Cyp6a8 (Cytochrome P450 6a8): implicated via orthology, IEA based on CYP3A5 (Hsa)
- Ance-5 (Ance-5): marker via orthology, IEA based on ACE (Hsa)
- Cyp6a18 (Cytochrome P450 6a18): implicated via orthology, IEA based on CYP3A5 (Hsa)
- E(z) (Enhancer of zeste): marker via orthology, IEA based on EZH2 (Hsa)
- Spn55B (Serpin 55B): marker via orthology, IEA based on AGT (Hsa)
- Abl (Abl tyrosine kinase): marker via orthology, IEA based on ABL1 (Hsa) | implicated via orthology, IEA based on ABL1 (Hsa)

Identifier: DOID:8552
Synonyms: chronic granulocytic leukaemia; chronic granulocytic leukemia; chronic granulocytic leukemias; chronic myelocytic leukemia; chronic myelocytic leukemias; chronic myelogenous leukaemia
Parent terms: is a myeloid neoplasm; is a myeloid leukemia
